# Nav1

Organism: Mus musculus
Source: miEAA, miRTarBase mature

microRNAs (28):
- mmu-miR-105
- mmu-miR-129-5p
- mmu-miR-136-5p
- mmu-miR-143-3p
- mmu-miR-149-5p
- mmu-miR-150-5p
- mmu-miR-1896
- mmu-miR-1971
- mmu-miR-1981-5p
- mmu-miR-291a-3p
- mmu-miR-294-3p
- mmu-miR-295-3p
- mmu-miR-302a-3p
- mmu-miR-302b-3p
- mmu-miR-302d-3p
- mmu-miR-3064-5p
- mmu-miR-3085-3p
- mmu-miR-3087-3p
- mmu-miR-3110-5p
- mmu-miR-3470b
- mmu-miR-34b-5p
- mmu-miR-380-5p
- mmu-miR-5101
- mmu-miR-5125
- mmu-miR-5127
- mmu-miR-669b-5p
- mmu-miR-758-3p
- mmu-miR-883a-5p
